# NT5M

Organism: Homo sapiens
Source: miEAA, miRTarBase mature

microRNAs (2):
hsa-miR-192-5p hsa-miR-215-5p
